# cel-miR-248

Organism: Caenorhabditis elegans
Source: TargetScan Worm 6.2
Method: predicted from conserved seed matches in 3' UTRs; 8mer sites are usually the strongest, then 7mer-m8 and 7mer-A1

Predicted targets with a conserved site (205):
tyr-2, hpo-8, plx-1, npp-18, D2024.5, sec-8, swt-7, C06B8.7, mmab-1, sco-1, C06A6.2, soem-1, T22F7.1, C09H10.5, rpn-9, lgx-1, ran-2, clh-3, sma-1, rfip-2, rnf-145, tir-1, G-protein, tkr-3, egrh-1,
F47G3.1, abl-1, sup-37, M03F8.6, F56A11.4, ZK1010.2, perm-5, ptr-2, B0361.9, lfe-2, lag-2, ZK673.2, clec-90, mua-3, smp-1, cdh-4, EGAP2.1, rpn-1, F35B12.10, lgc-47, puf-7, H42K12.3, erp72, kcnl-3, pak-1,
C37H5.13, W02C12.1, marc-6, cox-11, coa-5, F26A10.2, mdt-28, rfc-4, dlc-1, nipa-1, maf-1, glct-6, vab-9, gtbp-1, lin-11, let-526, F35H10.10, vps-39, mdf-1, bicd-1, noca-1, Y54H5A.2, F42C5.9, coq-2, F01D5.8,
Thiolases, F22F7.7, larp-5, C47E8.9, pqn-83, kbp-1, cdk-4, R06A10.4, F32B5.6, gldi-2, rpia-1, mec-9, clec-1, myrf-1, dbd-2, lrp-1, mlk-1, chtl-1, bre-3, lact-5, mam-7, mca-1, viln-1, R11G1.1, ptr-11,
C11E4.6, rei-1, tpa-1, tes-1, myosin, madf-5, daf-16, dct-6, nlp-67, gld-4, Y38F1A.8, phka-1, let-765, mca-3, rpl-12, dpy-10, F13G3.7, Y47G6A.18, lat-1, F44E2.4, F25B4.7, sca-1, C09B8.3, osta-2, hrpk-1,
mxl-3, sqr-1, itx-1, T22F3.11, T19B10.2, hosl-1, Y37D8A.3, hir-1, C49A9.10, gpn-1, sel-11, unk-1, C18H9.2, dgat-2, Y67H2A.10, F32A11.1, ncam-1, eat-20, T09A5.15, srap-1, acs-1, doxa-1, grd-1, zag-1, ccr-4,
F22E12.1, K03B8.6, atl-1, unc-51, F33D4.6, cfim-2, C02B10.3, C13G3.1, B0563.6, ZK643.2, C05D12.1, K11G9.5, col-46, B0310.1, Y102E9.5, tat-2, eat-16, oops-1, dog-1, rpn-7, comt-1, cpr-4, lgg-2, men-1, aminomethytransferase,
cutl-16, F53A2.1, aho-3, nosr-1, F59E12.9, E01G4.3, edc-3, T22B7.3, tipn-1, chtb-1, F42A8.1, gls-1, nas-1, rabi-1, wnk-1, rgef-1, ten-1, sas-5, T16G1.9, kin-29, ZC581.3, F33C8.4, emc-3, vha-2, GTP-binding,
gsa-1, lin-66, F32H5.3, T12G3.2, gei-8
